Set: arf5
Organism: Homo sapiens
Source: Harmonizome dataset GeneRIF Biological Term Annotations
Set type: biological term
Association: gene-biological term associations from literature-supported statements describing functions of genes
Measurement: association by literature curation
ADP-ribosylation factor 5. This gene is a member of the human ADP-ribosylation factor (ARF) gene family. These genes encode small guanine nucleotide-binding proteins that stimulate the ADP-ribosyltransferase activity of cholera toxin and play a role in vesicular trafficking and as activators of phospholipase D. The gene products include 6 ARF proteins and 11 ARF-like proteins and constitute 1 family of the RAS superfamily. The ARF proteins are categorized as class I (ARF1, ARF2,and ARF3), class II (ARF4 and ARF5) and class III (ARF6). The members of each class share a common gene organization. [provided by RefSeq, Dec 2010] (NCBI Entrez Gene Database, 381)

Genes (3):
- ARF4 (ARF GTPase 4)
- ARF5 (ARF GTPase 5)
- IQSEC1 (IQ motif and Sec7 domain ArfGEF 1)
